fibromatosis, gingival, 5
Homo sapiens, GenCC gene-disease validity submissions

Identifier: MONDO:0033493

Genes (1):
- REST (RE1 silencing transcription factor): moderate (autosomal dominant, Ambry Genetics); strong (autosomal dominant, Labcorp Genetics (formerly Invitae)) PMID:28686854 PMID:33719663; strong (autosomal dominant, PanelApp Australia) PMID:26551668 PMID:28686854
